plastid thylakoid lumen
Homo sapiens, Harmonizome dataset COMPARTMENTS Text-mining Protein Localization Evidence Scores

The volume enclosed by a plastid thylakoid membrane. (Gene Ontology, GO_0031978)

Set type: cellular component
Association: protein-cellular component associations from automated text-mining of biomedical literature
Measurement: association by text-mining

Genes (11):
FKBP2, CNDP2, SCX, PIN1, SFTPB, FKBP1A, PPIA, PRDX5, TXN, NME3, NME4
